Organism: Mus musculus
Source: Mouse Genome Informatics, Mammalian Phenotype annotations of single-gene genotypes

Genes whose perturbation gives this phenotype (36):
- Acacb (acetyl-Coenzyme A carboxylase beta): Acacb<tm1Sjw>/Acacb<tm1Sjw> PMID:11283375
- Adcyap1 (adenylate cyclase activating polypeptide 1): Adcyap1<tm1Nms>/Adcyap1<tm1Nms> PMID:11579206
- Apoc3 (apolipoprotein C-III): Apoc3<tm1Unc>/Apoc3<tm1Unc> PMID:15734841
- Arrdc3 (arrestin domain containing 3): Arrdc3<Gt(CSE151)Byg>/Arrdc3<+> PMID:21982743; Arrdc3<Gt(CSE151)Byg>/Arrdc3<Gt(CSE151)Byg> PMID:21982743
- Bag3 (BCL2-associated athanogene 3): Bag3<tm1.1Jhl>/Bag3<tm1.1Jhl> PMID:18840758
- C1ql4 (complement component 1, q subcomponent-like 4): C1ql4<tm1Lex>/C1ql4<tm1Lex> PMID:35579659
- Cd36 (CD36 molecule): Cd36<tm1Mfe>/Cd36<tm1Mfe> PMID:17440173; Cd36<tm1Mfe>/Cd36<tm1Mfe> PMID:12923231
- Cltrn (collectrin, amino acid transport regulator): Cltrn<tm1Thu>/Y PMID:19246514
- Cnot6l (CCR4-NOT transcription complex, subunit 6-like): Cnot6l<tm1Tya>/Cnot6l<tm1Tya> PMID:30926667
- Edn2 (endothelin 2): Edn2<tm1Ywa>/Edn2<tm1Ywa> PMID:23676500
- Epm2a (epilepsy, progressive myoclonic epilepsy, type 2 gene alpha): Epm2a<tm1Kzy>/Epm2a<tm1Kzy> PMID:21493628
- Ffar3 (free fatty acid receptor 3): Ffar3<tm1Gzt>/Ffar3<tm1Gzt> PMID:21518883
- Fgf21 (fibroblast growth factor 21): Fgf21<tm1Nit>/Fgf21<tm1Nit> PMID:19589869
- Glis3 (GLIS family zinc finger 3): Glis3<tm1.2Chan>/Glis3<tm1.2Chan> PMID:21786021
- Gpam (glycerol-3-phosphate acyltransferase, mitochondrial): Gpam<tm1.1Dali>/Gpam<tm1.1Dali> PMID:18339309
- Hnf4a (hepatic nuclear factor 4, alpha): Hnf4a<tm2.1Mwei>/Hnf4a<tm2.1Mwei> PMID:16498401
- Ins2 (insulin II): Ins2<tm1Delt>/Ins2<+> PMID:15587270
- Klf15 (Kruppel-like transcription factor 15): Klf15<tm1Jain>/Klf15<tm1Jain> PMID:17403374
- Lepr (leptin receptor): Lepr<db>/Lepr<db> PMID:22118645
- Lmna (lamin A): Lmna<Gt(S7-1F1)Sor>/Lmna<Gt(S7-1F1)Sor> PMID:21818413
- Mpc2 (mitochondrial pyruvate carrier 2): Mpc2<em2Finc>/Mpc2<em2Finc> PMID:24910426
- Ncor1 (nuclear receptor co-repressor 1): Ncor1<tm1Laz>/Ncor1<tm1Laz> PMID:19037247
- Oxct1 (3-oxoacid CoA transferase 1): Oxct1<tm1a(KOMP)Wtsi>/Oxct1<tm1a(KOMP)Wtsi> PMID:21209089
- Pck1 (phosphoenolpyruvate carboxykinase 1, cytosolic): Pck1<tm1Rwh>/Pck1<tm1Rwh> PMID:16300682
- Pdk4 (pyruvate dehydrogenase kinase, isoenzyme 4): Pdk4<tm1Rhar>/Pdk4<tm1Rhar> PMID:16606348
- Pex11a (peroxisomal biogenesis factor 11 alpha): Pex11a<tm1Itl>/Pex11a<tm1Itl> PMID:23169785
- Phkb (phosphorylase kinase beta): Phkb<em1(IMPC)J>/Phkb<+> PMID:36077341
- Pnpla7 (patatin-like phospholipase domain containing 7): Pnpla7<tm1.2Murm>/Pnpla7<tm1.2Murm> PMID:36719796
- Pygl (liver glycogen phosphorylase): Pygl<tm1a(KOMP)Wtsi>/Pygl<tm1a(KOMP)Wtsi> PMID:31701076
- Rgs16 (regulator of G-protein signaling 16): Rgs16<tm1Tmw>/Rgs16<tm1Tmw> PMID:21357625
- Scd1 (stearoyl-Coenzyme A desaturase 1): Scd1<tm1Ntam>/Scd1<tm1Ntam> PMID:12177411
- Sod2 (superoxide dismutase 2, mitochondrial): Sod2<tm1Cje>/Sod2<tm1Cje> PMID:7493016; Sod2<tm1Cje>/Sod2<tm1Cje> PMID:11677043
- Srebf1 (sterol regulatory element binding transcription factor 1): Srebf1<Gt(XC354)Byg>/Srebf1<Gt(XC354)Byg> PMID:19564420
- Tnks (tankyrase, TRF1-interacting ankyrin-related ADP-ribose polymerase): Tnks<Gt(RRC239)Byg>/Tnks<Gt(RRC239)Byg> PMID:19651815
- Txnip (thioredoxin interacting protein): Txnip<tm1Jjy>/Txnip<tm1Jjy> PMID:16254043; Txnip<tm1.1Road>/Txnip<tm1.1Road> PMID:18322014
- Zbtb20 (zinc finger and BTB domain containing 20): Zbtb20<tm1.1Wpjz>/Zbtb20<tm1.1Wpjz> PMID:19273596

Phenotype: increased circulating ketone body level
greater than the normal amount of acetoacetate, 3-hydroxybutyrate (beta-hydroxybutyrate) and/or acetone in the blood, which are produced by fatty acid and carbohydrate metabolism and seen in conditions such as starvation and diabetes mellitus
Identifier: MP:0002575
Synonyms: elevated circulating ketone body level; hyperketonaemia; hyperketonemia
Parent terms: is a abnormal circulating ketone body level; is a ketosis
